Organism: Rattus norvegicus
Source: Alliance of Genome Resources disease annotations
Evidence codes: IEA electronic annotation

Associated genes (1):
- Lama5 (laminin subunit alpha 5): implicated via orthology, IEA based on LAMA5 (Hsa)

Disease: bent bone dysplasia syndrome 2
A bone remodeling disease characterized by defects in both the axial and appendicular skeleton, with radiographic findings of undermineralized bone and a distinct angulation of the mid femoral shaft that has material basis incompound heterozygous mutation in the LAMA5 gene on chromosome 20q13.
Identifier: DOID:0060993
Synonyms: BBDS2
Parent terms: is a autosomal recessive disease; is a Bent Bone Dysplasia Syndrome
